polyphagia
Homo sapiens, Harmonizome dataset HPO Gene-Disease Associations

A neurological anomaly with gross overeating associated with an abnormally strong desire or need to eat. (Human Phenotype Ontology, HP_0002591)

Link: http://compbio.charite.de/hpoweb/showterm?id=HP:0002591
Set type: phenotype
Association: gene-phenotype associations by mapping disease genes to disease phenotypes
Measurement: association by data aggregation

Genes (12):
SNRPN, NDN, BSCL2, MBD5, SLC5A2, MAPT, NTRK2, AGPAT2, LEPR, MAGEL2, GRN, PSEN1
